positional foot deformity
Homo sapiens, Harmonizome dataset HPO Gene-Disease Associations

A foot deformity resulting due to an abnormality affecting the muscle and soft tissue. In contrast if the bones of the foot are affected the term structural foot deformity applies. (Human Phenotype Ontology, HP_0005656)

Link: http://compbio.charite.de/hpoweb/showterm?id=HP:0005656
Set type: phenotype
Association: gene-phenotype associations by mapping disease genes to disease phenotypes
Measurement: association by data aggregation

Genes (212):
ABCD3, AKT1, ALDH18A1, ALG3, AMER1, ANK1, AP4E1, AP4M1, AP4S1, ARHGAP31, ASXL1, ATR, ATRX, B3GALNT2, B3GALT6, B3GAT3, B3GNT1, B9D1, B9D2, BICD2, BIN1, BMPER, BMPR1B, BPNT2, C12orf57,
CANT1, CC2D2A, CCBE1, CD96, CEP290, CHD7, CHMP1A, CHN1, CHRM3, CHRNG, CHST14, CHST3, COG1, COL2A1, COL3A1, COL4A1, COL6A1, COL6A2, COL6A3, CRLF1, CRPPA, CTDP1, DCHS1, DES, DHCR24,
DHCR7, DOCK6, DOK7, DPYS, DSE, DST, DYNC2H1, EBP, ECEL1, EHMT1, EIF4A3, EMG1, EOGT, ERCC1, ERCC2, ERCC5, ERCC6, ESCO2, EVC, EVC2, EXT1, EZH2, FAT4, FBN1, FBN2,
FBXO7, FGD1, FGD4, FGFR2, FKBP10, FKBP14, FKRP, FKTN, FLNA, FLNB, FNBP4, FOXG1, FUZ, GAN, GCH1, GDAP1, GDF5, GNPTAB, GORAB, GPC3, GPC4, GSC, GUSB, HBA1, HBA2,
HDAC8, HRAS, HSD17B4, HSPG2, HYLS1, IGHMBP2, IHH, IRF6, ITGA8, KANSL1, KAT6B, KDM5C, L1CAM, LARGE1, LETM1, LIFR, LIG4, LMNA, LMX1B, MEGF10, MEGF8, MIPOL1, MKS1, MTMR2, MTRFR,
MYBPC1, MYH3, MYH8, NDE1, NDRG1, NEK8, NELFA, NIPBL, NOTCH1, NSD1, NSD2, NSUN2, NT5C2, OFD1, ORC1, PAX2, PEX1, PEX5, PIEZO2, PITX1, PLA2G6, PLEKHG5, PLOD1, PLOD2, PLOD3,
PMP22, POMGNT1, POMGNT2, POMK, POMT1, POMT2, PTEN, PYCR1, RAB3GAP2, RAD21, RAPSN, RBM10, RBM8A, RBPJ, RECQL4, RET, RIPK4, RPGRIP1, RPGRIP1L, RXYLT1, SALL4, SATB2, SBF2, SC5D, SCARF2,
SEMA3E, SETBP1, SF3B4, SIL1, SKI, SLC25A19, SLC26A2, SMC1A, SMC3, SMOC1, SMS, SOX9, STAC3, TAFAZZIN, TBX15, TBX4, TCTN2, TGFB2, TGFBR1, TGFBR2, TMCO1, TMEM216, TMEM231, TMEM67, TNNI2,
TNNT3, TPM2, TRPS1, TRPV4, VANGL1, VIPAS39, VPS33B, WDPCP, WNT7A, ZC4H2, ZFYVE27, ZSWIM6
